Organism: Homo sapiens
Source: Harmonizome dataset HMDB Metabolites of Enzymes
Set type: metabolite
Association: protein-metabolite associations by manual literature curation
Measurement: association by literature curation

Genes (39):
- ANXA9 (annexin A9)
- ATP8A1 (ATPase phospholipid transporting 8A1)
- ATRX (ATRX chromatin remodeler)
- CAVIN2 (caveolae associated protein 2)
- CAVIN3 (caveolae associated protein 3)
- CPNE1 (copine 1)
- CPNE6 (copine 6)
- CXCL16 (C-X-C motif chemokine ligand 16)
- DGKA (diacylglycerol kinase alpha)
- DGKB (diacylglycerol kinase beta)
- DGKD (diacylglycerol kinase delta)
- DGKG (diacylglycerol kinase gamma)
- FNBP1 (formin binding protein 1)
- FNBP1L (formin binding protein 1 like)
- INPPL1 (inositol polyphosphate phosphatase like 1)
- JMJD6 (jumonji domain containing 6, arginine demethylase and lysine hydroxylase)
- MFGE8 (milk fat globule EGF and factor V/VIII domain containing)
- MOGAT2 (monoacylglycerol O-acyltransferase 2)
- PIK3C2A (phosphatidylinositol-4-phosphate 3-kinase catalytic subunit type 2 alpha)
- PISD (phosphatidylserine decarboxylase)
- PLA1A (phospholipase A1 member A)
- PLA2G10 (phospholipase A2 group X)
- PLCD3 (phospholipase C delta 3)
- PLSCR1 (phospholipid scramblase 1)
- PLSCR2 (phospholipid scramblase 2)
- PLSCR3 (phospholipid scramblase 3)
- PLSCR4 (phospholipid scramblase 4)
- PLSCR5 (phospholipid scramblase family member 5)
- PRKCA (protein kinase C alpha)
- PTDSS1 (phosphatidylserine synthase 1)
- PTDSS2 (phosphatidylserine synthase 2)
- SCARB1 (scavenger receptor class B member 1)
- SCIN (scinderin)
- SERINC1 (serine incorporator 1)
- SERINC4 (serine incorporator 4)
- SERINC5 (serine incorporator 5)
- SMPD3 (sphingomyelin phosphodiesterase 3)
- SMPD4 (sphingomyelin phosphodiesterase 4)
- TRIP10 (thyroid hormone receptor interactor 10)

Gene list: PS(20:3(8Z,11Z,14Z)/22:6(4Z,7Z,10Z,13Z,16Z,19Z))
Link: http://www.hmdb.ca/metabolites/HMDB12428
